SARS perturbation; 112 Down Genes from GEN3VA; Human airway epithelium (HAE) cells; Accession: GSE47961 Platform: GPL6480; Entry 4
Homo sapiens, Enrichr library COVID-19 Related Gene Sets 2021

Study: GSE47961
Set type: gene sets from coronavirus studies: infection signatures, host interactors and screen hits
Resource: https://maayanlab.cloud/covid19/

Genes (95):
ABHD12B, ACKR5, ADAM19, ADAMTS5, ADH6, AFAP1L2, APOE, B4GALNT1, BRIP1, C1QL2, C1QTNF2, CATSPERD, CCDC81, CCK, CD52, CDH6, CHN2, CNN1, CNTD1, COL1A2, COL3A1, COMP, CRX, CTXN2, CWH43,
CXCL14, DPYS, ECT2L, FANCD2OS, FBXO40, FGF1, FHL1, FLRT2, FMO1, FMO3, FN1, GARIN1B, GIPC2, GOLGA6L2, HEPACAM, HOXA7, HSPB3, IGFL2, IL13RA2, KANK4, KCNJ13, LAMC3, LAPTM5, LGI4, LGSN,
LINC03103, LRFN1, LRRC17, LRRC63, LTA, MAP1B, MMP10, MMP12, MMP3, MYLK, NOVA1, NOX4, NUDT10, NUMBL, ODF4, OR4A15, OR4C15, OR8U1, PAMR1, PDLIM3, PLSCR2, PMCH, PMFBP1, PSKH2, RGS22,
RGS4, RTP5, SEMA3E, SLC22A16, SLC38A3, SPOCK1, SPRR2G, STON1, TAC1, TACR1, TAGLN, THBS2, TMEM130, TMEM214, TNP2, TP73, TPO, TSPAN11, VIM, ZFP57
